Organism: Homo sapiens
Source: ChEA3 tissue library, fibroblast
Content: genes co-expressed with the factor in samples of this tissue

Co-expressed genes (300):
ATXN2L SRRM2 ATN1 CPSF7 SRCAP CNOT3 SF1 SYMPK DVL3 PRRC2A POLR2A HNRNPUL2-BSCL2 PRR12 NLGN2 HNRNPUL1 RERE UBAP2L ACIN1 MINK1 GANAB KMT2B INPPL1 NDOR1 PRKACA PBX2
ZMIZ2 CRTC2 SYVN1 PATL1 CLSTN1 ZDHHC8 CIZ1 SF3A1 ANKRD52 SRRT CIC MGRN1 MLLT1 WNK1 GSK3A PCNX3 WIZ CHERP BAG6 KMT2D PRPF8 MTA1 FBRS POM121C CTDNEP1
RAVER1 SF3A2 PACS1 DAG1 PRKCSH PTBP1 SUPT6H SNRNP200 HIRA CLPTM1 SELENON WASF2 PPP6R1 SYNGAP1 UBTF CARM1 TMEM259 LENG8 ERF MED25 PCGF2 SAFB KHSRP TAF15 CLASRP
DLG4 U2AF2 FOXP4 SCAF1 NCOR2 ACTN4 ZNF865 GLYR1 NEURL4 MDC1 CCAR2 GPR107 GGA3 MAST2 C15orf62 PCBP2 ZNF598 SAMD4B SEC16A CDC42BPB CHTF8 TMEM94 BCL9L ANAPC2 GNAS
POM121 HNRNPUL2 BRPF3 CSNK1D SETD1A ZNF592 VAV2 HCFC1 SKI REXO1 ARHGDIA LASP1 PPARD CREBBP ATP2A2 RXRB GRK2 SNRNP70 PHRF1 GDI1 EIF4G1 MYO9B INTS1 ZNF512B MAML1
SLC41A1 MAP4 SMARCD1 RAB5C NACC1 GNB1 SLC9A1 ATP1A1 WDTC1 CPSF1 USF2 SCAMP4 PTMS DNM2 AP2B1 PLCG1 RPTOR XPO7 SMG7 PRPF19 GBF1 UPF1 GTF2H4 ILF3 DDX39B
APP TNPO2 CLUH MED15 ULK1 TAF1C BAHD1 MEN1 RAPGEF1 DLGAP4 ZBTB12 SUPT5H RAB1B TEX14BP CEP170B TRRAP SGSM2 SCRIB MED12 KLC2 RAB11FIP3 PABPC1 MARK2 ATXN7L3 NFE2L1
KDM2A RAI1 TMEM184B DLST KAT2A CASC3 STRN4 TFE3 CDH24 UBA1 PPP1R12C PI4KA CAMTA2 EDC4 CASKIN2 FBRSL1 FOXJ2 SPINDOC ARHGAP23 PPRC1 GRINA TTYH3 MLLT6 ABL1 UBP1
PTPN23 RAB35 DGKZ ELF4 NOMO1 XPO6 PTOV1 PPP3R1 BTBD2 UBALD1 LLGL1 SREBF2 TRAF7 ZDHHC5 ABCA2 HDAC10 ELK1 TGOLN2 RIPOR1 ZC3H7B CAPN15 NUP188 MAPKAPK2 PLXNB2 SLC2A4RG
FUS ZFAND3 MEF2D PIEZO1 SMARCA4 ZC3H18 SSRP1 GNB2 KDELR1 HGS ZDHHC18 SH2B1 DCAF15 NDST1 HDGF EP300 SF3B2 ATP13A1 MED24 TMEM63B RHOT2 GNA12 ARHGEF1 SRF AGPAT1
PXN NUMA1 PSMD3 RGP1 PIP5K1A LRCH4 IQSEC1 KIRREL1 USP5 TCF3 MAPK7 DAGLA AP2A1 PLBD2 COL11A2 FURIN SH3GLB2 TMEM201 SRC TBC1D9B UBE2Z SAP130 RIN3 VAC14 PYGO2
ATF6B CHMP4B ARHGEF17 DENND4B PLCB3 ABR WDR82 MOGS TIMP2 POFUT2 CDC42EP1 NOL6 ENTREP3 ASXL1 LARP1 SF3B4 TMEM214 SLC4A2 TESK1 SCAF4 WDR6 GNAI2 INCENP MYH9 MEGF8

Transcription factor: ZNF384 (zinc finger protein 384)
